Gene set: regulation of extent of cell growth (GO:0061387)
Species: Caenorhabditis elegans
Database: WormEnrichr library Coexpression Predicted GO Biological Process 2018
Set type: genes predicted for the term from their co-expression with genes already linked to it

Genes (200):
zfh-2, trp-2, che-12, gar-2, pdfr-1, unc-9, dyf-6, unc-7, snt-7, lim-4, trk-1, sta-1, ags-3, gbb-1, bug-1, unc-17, rga-6, daf-3, gbb-2, dyf-2, snet-1, scd-2, egl-21, abts-1, rab-37,
syd-1, npr-3, sem-4, ptl-1, unc-103, tpa-1, jph-1, F54C9.7, cdka-1, sulp-1, snn-1, unc-31, cdk-14, rbf-1, ncx-4, mec-2, dop-2, sng-1, daf-5, acy-2, unc-58, dop-3, trp-1, dyc-1, dop-5,
cpna-4, glr-5, ptp-3, glc-3, twk-17, ida-1, F10E7.9, unc-6, stn-1, snf-11, B0198.3, dat-1, unc-14, gpa-7, tbc-18, pde-1, exc-7, unc-104, cka-2, marc-5, ckr-2, tbc-8, lgc-57, gpcp-1, Y67D8C.9,
ser-2, lad-2, tmc-1, unc-10, avr-14, snt-1, jnk-1, lgc-38, M03C11.1, frm-3, plx-2, pde-3, ldb-1, dgk-1, unc-64, unc-43, unc-119, egl-19, cls-3, daf-19, cab-1, eat-4, gar-3, madd-4, unc-80,
ceh-24, unc-77, rab-3, glc-4, acr-2, unc-2, unc-41, mec-1, mgl-3, unc-70, lgc-4, cat-1, unc-25, acr-12, aex-6, snt-3, F47G4.4, klu-1, unc-73, dop-1, flp-9, cho-1, ubc-21, egl-3, unc-18,
ckk-1, gcy-23, daf-37, gnrr-4, F21D12.3, tag-180, cfi-1, lron-14, egl-30, rimb-1, flp-1, egl-2, tyra-3, aex-3, snt-4, lgc-39, mec-4, cdkl-1, abts-3, kin-1, lgc-58, cha-1, amt-3, mec-9, unc-79,
tom-1, twk-43, slo-1, plc-1, cal-4, unc-30, dep-1, cpna-5, cmk-1, mapk-15, unc-36, npr-16, gar-1, sol-1, unc-13, unc-47, pag-3, ccb-1, ubc-17, feh-1, syg-1, sbt-1, nca-2, glr-1, lgc-46,
ptb-1, acc-4, tbc-16, unc-86, nmr-1, unc-8, qui-1, glr-3, lgc-55, mec-18, lgc-56, madd-2, npr-18, rgs-1, gcy-8, che-2, acy-1, clip-1, dyn-1, sad-1, zag-1, che-3, hlh-30, mec-7, pde-4
